ASCC3
Homo sapiens, Harmonizome dataset Pathway Commons Protein-Protein Interactions

activating signal cointegrator 1 complex subunit 3. This gene encodes a protein that belongs to a family of helicases that are involved in the ATP-dependent unwinding of nucleic acid duplexes. The encoded protein is the largest subunit of the activating signal cointegrator 1 complex that is involved in DNA repair and resistance to alkylation damage. Alternate splicing results in multiple transcript variants. [provided by RefSeq, Sep 2013] (NCBI Entrez Gene Database, 10973)

Link: http://www.ncbi.nlm.nih.gov/gene/10973
Set type: interacting protein
Association: protein-protein associations from low-throughput or high-throughput protein-protein interaction data
Measurement: association by data aggregation

Genes (502):
ABCE1, ABCF1, ABT1, ADD3, ADGRB1, AIMP1, AIMP2, ALPP, ALYREF, ANXA2, AP2A1, AP2B1, AP2M1, API5, ARHGEF2, ARID1B, ARPC5, ARRB1, ASCC1, ASCC2, ASF1A, ASF1B, ASPH, ATIC, ATXN2,
ATXN2L, BCLAF1, BEND3, BUD23, BYSL, C19orf53, C1QBP, CAND1, CAPRIN1, CCAR1, CDC5L, CHCHD1, CHD8, CIRBP, CLK3, CLNS1A, CNBP, CNP, CPSF1, CPSF6, CPSF7, CSDE1, CSNK1A1, CSNK2A1, CSNK2A2,
CSNK2B, CTNND1, CWF19L1, CWF19L2, DARS1, DAZAP1, DBR1, DDB2, DDX1, DDX10, DDX17, DDX18, DDX21, DDX24, DDX39B, DDX3X, DDX42, DDX47, DDX5, DDX54, DDX55, DDX6, DHX15, DHX16, DHX30,
DHX38, DHX40, DHX9, DIS3, DNAH1, DNAJC9, DRG1, DUS3L, EEF1E1, EFTUD2, EHHADH, EIF2S1, EIF2S2, EIF2S3, EIF3A, EIF3B, EIF3C, EIF3D, EIF3E, EIF3F, EIF3G, EIF3H, EIF3I, EIF3J, EIF3K,
EIF3L, EIF3M, EIF4A2, EIF4B, EIF4E, EIF4E2, EIF4G1, EIF4G2, EIF4G3, EIF4H, ELAVL1, EMG1, EML4, ENO1, EPB41, EPRS1, ERH, ESF1, EWSR1, EXOSC5, EXOSC6, FAF1, FARS2, FASTKD2, FBL,
FGFBP1, FHOD1, FIP1L1, FLNA, FLNB, FMR1, FN1, FUBP1, FUS, FXR1, G3BP1, G3BP2, GCA, GEMIN5, GNL2, GPKOW, GRB7, GRWD1, GTF2B, GTF2E1, GTF2I, GTPBP1, GTPBP4, GUF1, H1-10,
H1-5, H2AC19, H2BC21, H4C6, HADHA, HADHB, HARS1, HARS2, HAT1, HDLBP, HECW2, HELZ, HEXIM1, HKDC1, HMGB2, HNF4A, HNRNPA0, HNRNPA1, HNRNPA2B1, HNRNPA3, HNRNPAB, HNRNPC, HNRNPD, HNRNPDL, HNRNPF,
HNRNPH1, HNRNPK, HNRNPL, HNRNPLL, HNRNPM, HNRNPR, HNRNPU, HNRNPUL2, HSPA1B, HSPA8, HSPA9, IARS1, IFRD2, IGF2BP1, IGF2BP2, IGF2BP3, IK, ILF2, ILF3, IMMT, IMP3, IQGAP1, JUN, KARS1, KHDRBS1,
KHSRP, KIF2A, KPNA2, KRI1, LARP1, LARP1B, LARP4B, LARS1, LGR4, LIG3, LONP1, LRPAP1, LRPPRC, LRRC47, LRRC59, LSM1, LSM14A, LSM2, LSM3, LSM6, LSM7, LUC7L, LUC7L2, LUC7L3, MAP4,
MAP4K4, MARCKS, MARK2, MARS1, MATR3, MCAT, MCM3, MCM5, MEIS1, METTL1, MGME1, MOGS, MPO, MRM1, MRPL45, MRPS12, MSH2, MTDH, MTREX, MYBBP1A, NAA38, NARS1, NARS2, NCOR2, NELFB,
NKX1-1, NME2, NMT1, NOB1, NOC4L, NOL6, NOLC1, NONO, NOP16, NOP56, NOP9, NOTCH1, NSUN2, NUCLEOLIN, NUDT21, NUFIP2, NUP188, NUP214, NUP62, NXF1, OGDH, OTUD6B, PABPC1, PABPC4, PABPN1,
PARP1, PBXIP1, PCBP1, PCBP2, PECR, PEG10, PEG3, PES1, PGD, PIP4K2A, PKP3, PLK1, PML, PNO1, POLD1, POLDIP3, POLR1C, POLR2C, POLR2E, POLR3A, POLR3C, POLRMT, POP1, POP4, PRKCI,
PRKDC, PRMT1, PRP4K, PRPF19, PRPF31, PRPF8, PRRC2A, PRRC2C, PSPC1, PTBP1, PTBP3, PUF60, PUS1, PUS7, QARS, RANGAP1, RARS1, RASAL3, RBM10, RBM12, RBM14, RBM27, RBM3, RBM33, RBM39,
RBM42, RBMX, RELA, RFC1, RFC5, RLF, RMP64, RNH1, RNMT, RPAP2, RPF2, RPL10, RPL15, RPL17, RPL18, RPL19, RPL22, RPL22L1, RPL23, RPL23A, RPL24, RPL26, RPL26L1, RPL27A, RPL3,
RPL31, RPL32, RPL35, RPL36A, RPL37, RPL38, RPL3L, RPL5, RPL7A, RPL8, RPLP2, RPN1, RPP30, RPP38, RPS10, RPS11, RPS12, RPS13, RPS14, RPS15, RPS15A, RPS17, RPS18, RPS2, RPS21,
RPS23, RPS24, RPS25, RPS26, RPS27, RPS28, RPS29, RPS3, RPS3A, RPS4X, RPS6, RPS7, RPS8, RPS9, RPSA, RTCA, RTCB, RTRAF, RUVBL1, RXRB, SART1, SEC31B, SERBP1, SF3B1, SF3B2,
SF3B3, SF3B5, SFPQ, SHMT2, SIRT7, SKIL, SLIRP, SMU1, SMURF2, SND1, SNRNP200, SNRNP70, SNRPA, SNRPA1, SNRPB2, SNRPC, SNRPD1, SNRPD2, SNRPD3, SOX15, SOX2, SPATS2L, SREK1, SRF, SRP14,
SRP9, SRRT, SRSF1, SRSF11, SRSF2, SRSF3, SRSF4, SRSF5, SRSF6, SRSF7, SRSF9, SSB, SSBP1, STOM, STRAP, SUB1, SUMO1, SUMO2, SUMO3, SYNCRIP, SYNE1, TAF15, TARDBP, TARS2, TCP1,
TFAM, TFB2M, TFPI, THRAP3, THUMPD1, TIA1, TIAL1, TJP1, TJP2, TMA16, TMEM214, TOE1, TOP1, TOX4, TRIM25, TRIM28, TRIP4, TRMT112, TRMT2A, TRMT6, TRMT61A, TSLIG3A, TSLIG3B, TSN, TSR1,
TUBB, U2AF1, U2AF2, UBA52, UBAP2, UBAP2L, UBC, UHRF1, UIMC1, USP10, USP39, UTP18, WDR36, WDR6, XRCC1, XRCC5, XRCC6, XRN2, YBX1, YTHDF1, YWHAQ, ZC3H15, ZC3H4, ZCCHC3, ZFP91,
ZNF106, ZRANB2
